Organism: Caenorhabditis elegans
Source: Alliance of Genome Resources disease annotations
Evidence codes: IEA electronic annotation; IMP mutant phenotype

Associated genes (36):
- acn-1 (Inactive angiotensin-converting enzyme-related protein): implicated via orthology, IEA based on ACE (Hsa)
- acs-13 (Long-chain-fatty-acid--CoA ligase): implicated via orthology, IEA based on ACSL6 (Hsa)
- atm-1 (Serine/threonine-protein kinase ATM): implicated via orthology, IEA based on Atm (Rno)
- C01G5.5 (NADP-dependent oxidoreductase domain-containing protein): implicated via orthology, IEA based on AKR1C3 (Hsa)
- C07D8.6 (NADP-dependent oxidoreductase domain-containing protein): implicated via orthology, IEA based on AKR1C3 (Hsa)
- C56G3.2 (NADP-dependent oxidoreductase domain-containing protein): implicated via orthology, IEA based on AKR1C3 (Hsa)
- D1053.2 (Histone-lysine N-methyltransferase, H3 lysine-79 specific): implicated via orthology, IEA based on DOT1 (Sce)
- dot-1.1 (Histone-lysine N-methyltransferase, H3 lysine-79 specific): implicated via orthology, IEA based on DOT1 (Sce)
- dot-1.2 (Histone-lysine N-methyltransferase, H3 lysine-79 specific): implicated via orthology, IEA based on DOT1 (Sce)
- dot-1.3 (Histone-lysine N-methyltransferase, H3 lysine-79 specific): implicated via orthology, IEA based on DOT1 (Sce)
- dot-1.4 (Histone-lysine N-methyltransferase, H3 lysine-79 specific): implicated via orthology, IEA based on DOT1 (Sce)
- dot-1.5 (Histone-lysine N-methyltransferase, H3 lysine-79 specific): implicated via orthology, IEA based on DOT1 (Sce)
- egl-15 (Myoblast growth factor receptor egl-15;receptor protein-tyrosine kinase): implicated via orthology, IEA based on FGFR1 (Hsa)
- exc-15 (NADP-dependent oxidoreductase domain-containing protein): implicated via orthology, IEA based on AKR1C3 (Hsa)
- F53F1.2 (NADP-dependent oxidoreductase domain-containing protein): implicated via orthology, IEA based on AKR1C3 (Hsa)
- gpx-3 (Glutathione peroxidase 3): implicated via orthology, IEA based on GPX1 (Hsa)
- let-413 (PDZ domain-containing protein;Protein Scribble homolog let-413): implicated via orthology, IEA based on scrib (Dme)
- let-60 (Ras protein let-60): implicated via orthology, IEA based on Nras (Rno), Ras85D (Dme)
- lgl-1 (Lethal giant larvae homologue 2 domain-containing protein): implicated via orthology, IEA based on l(2)gl (Dme)
- lin-59 (putative histone-lysine N-methyltransferase lin-59): implicated, IMP (n3168) PMID:19254707
- mec-12 (Detyrosinated tubulin alpha-3 chain): implicated via orthology, IEA based on TUB3 (Sce)
- mlt-11 (Papilin): marker via orthology, IEA based on TFPI (Hsa)
- pag-3 (Zinc finger protein GFI1 homolog pag-3): marker via orthology, IEA based on GFI1 (Hsa)
- ptp-2 (Tyrosine-protein phosphatase non-receptor type ptp-2): implicated via orthology, IEA based on csw (Dme)
- sta-1 (Signal transducer and activator of transcription 1): implicated via orthology, IEA based on STAT5B (Hsa)
- tag-290 (BPTI/Kunitz inhibitor domain-containing protein): marker via orthology, IEA based on TFPI (Hsa)
- tba-1 (Tubulin alpha chain): implicated via orthology, IEA based on TUB3 (Sce)
- tba-2 (Tubulin alpha-2 chain): implicated via orthology, IEA based on TUB3 (Sce)
- tba-4 (Tubulin alpha chain): implicated via orthology, IEA based on TUB3 (Sce)
- tba-7 (Tubulin alpha chain): implicated via orthology, IEA based on TUB3 (Sce)
- tba-8 (Tubulin alpha-8 chain): implicated via orthology, IEA based on TUB3 (Sce)
- tba-9 (Tubulin alpha chain): implicated via orthology, IEA based on TUB3 (Sce)
- unc-62 (Homeobox protein unc-62): implicated, IMP (e917) PMID:19254707; IMP (t2012) PMID:19254707 | implicated via orthology, IEA based on CUP9 (Sce)
- ver-1 (Protein ver-1): implicated via orthology, IEA based on PDGFRA (Hsa)
- Y55F3BR.2 (BPTI/Kunitz inhibitor domain-containing protein;EB domain-containing protein): marker via orthology, IEA based on TFPI (Hsa)
- ZC443.1 (NADP-dependent oxidoreductase domain-containing protein): implicated via orthology, IEA based on AKR1C3 (Hsa)

Further genes annotated to more specific terms (251):
chp-1, srp-8, pax-2, ugt-41, mthf-1, cec-1, bcl-11, scav-6, hda-1, ztf-16, gpb-1, cyp-35A3, C45B11.6, cyp-13A11, pgp-8, tes-1, cyp-34A10, cyp-36A1, srp-7, cki-2, cyp-34A9, gst-10, gsr-1, jhdm-1, C28G1.6,
ces-2, prp-8, pat-2, C48E7.6, cyp-13A7, cyp-35A4, lin-12, chil-8, wht-6, ZK1240.9, chil-17, scav-3, cyp-33D1, cyp-33C1, poml-2, nob-1, ZK1240.1, soc-1, idh-2, cyp-33C9, nhl-2, unc-57, lin-22, cyp-13A3, cyp-25A3,
cyp-33E1, cyp-14A3, gst-41, ercc-1, pgp-5, cyp-35A5, crt-1, wht-4, rps-15, dkc-1, rnt-1, ugt-42, cyp-34A8, wht-1, poml-4, cyp-33C3, gst-1, bet-1, trt-1, cyp-35C1, tag-266, cki-1, ugt-37, sem-4, cin-4,
ced-3, cyp-13B1, metr-1, cyp-34A7, pgp-9, hil-5, pgp-7, cyp-13A2, akt-2, rsp-4, cyp-33A1, chil-24, php-3, cyp-13A10, sex-1, mrp-1, srp-2, wht-5, Y45G12C.3, rig-6, ugt-52, srp-6, daf-18, snr-6, zag-1,
chil-18, scav-5, gsa-1, cyp-13A4, cyp-33C8, gmps-1, cbp-1, egl-38, sftb-1, cyp-33C4, cyp-34A6, pgp-3, cyp-14A2, cyp-33C12, hap-1, met-1, rsp-3, chil-11, pgp-14, unc-112, rpl-5, dhfr-1, let-23, cyp-23A1, ugt-40,
zig-4, F59F5.3, cyp-13A5, gst-23, cyp-34A2, cyp-33B1, utx-1, ZK1240.3, swsn-9, cyp-34A1, ZK1240.2, hda-3, npp-14, dpyd-1, ced-2, mrp-7, cyp-33C6, cyp-34A5, cyp-13A12, gcp-2.1, gst-25, cyp-35A1, ast-1, cyp-35A2, ugt-39,
sod-2, hxk-3, abl-1, pgp-1, cyp-13A8, idh-1, rpl-11.2, pgp-4, cyp-33C7, ced-9, scav-2, T04C9.1, sipa-1, pgp-12, chil-13, unc-11, mec-6, rpl-10L, zyx-1, ceh-63, wht-2, zfp-2, pat-3, hda-4, sod-3,
arid-1, zfp-1, sli-1, F43C11.8, cyp-33E2, dach-1, cyp-14A5, mrp-2, cyp-35B3, hil-4, cyp-33C5, gcp-2.2, hil-6, cyp-33D3, wht-8, F56A4.4, cyp-13B2, cyp-35B1, npp-10, cyp-35D1, ver-4, cyp-33C2, cya-1, apc-2, chil-23,
pgp-6, glp-1, ugt-61, F56A4.3, set-28, tag-123, mes-2, mtrr-1, chil-2, cam-1, scav-4, hmg-11, cyp-13A6, ver-3, ptpn-22, tyms-1, cyp-35B2, rcs-1, W01C8.5, tag-151, chil-15, pgp-2, W01A11.1, sahd-1, ugt-62,
poml-3, xpd-1, ncam-1, scav-1, rsp-1, ZK673.2, hil-3, ulp-5, cht-1, cyd-1, hxk-2, C54D10.10, usp-4, cyp-25A4, cyp-33C11, top-2, rpl-11.1, sma-4, rpap-3, akt-1, gpi-1, jmjd-3.2, bro-1, aph-2, cyp-13A1,
elt-1

Disease: leukemia
A cancer that affects the blood or bone marrow characterized by an abnormal proliferation of blood cells.
Identifier: DOID:1240
Synonyms: leucocythaemia; leucocythaemias; leucocythemia; leucocythemias; leukemias
Parent terms: is a hematologic cancer; is a Neoplasms by Histologic Type
Child terms with annotated genes: chronic leukemia (3); lymphoid leukemia (183); childhood leukemia (1); myeloid leukemia (211); polycythemia vera (10)
